Organism: Caenorhabditis elegans
Source: WormEnrichr library GO Biological Process GeneRIF Predicted zscore
Set type: genes predicted for the term from their co-expression with genes already linked to it

Genes (200):
aap-1, abi-1, ani-2, apc-1, asfl-1, aspm-1, athp-2, B0001.2, bath-15, bath-19, bath-2, bath-29, bath-34, bath-7, brf-1, C08F8.3, C13G5.2, C16A11.3, C16A11.4, C16C8.12, C16C8.16, C16C8.4, C27D9.1, C27F2.7, C28A5.1,
C30G12.6, C49F5.6, C50B6.3, cas-2, cdk-11.1, cep-1, citk-2, cku-70, clk-2, coh-4, cpb-3, czw-1, D1044.6, deps-1, dna-2, dom-3, drp-1, dsb-2, duo-1, duo-3, ect-2, egg-3, ego-1, eri-1, erl-1,
F26A1.1, F26G1.1, F40F8.11, F45F2.10, F52C6.3, F55A11.4, F56D2.2, fbxa-206, fem-3, gld-3, gldr-2, glh-3, glp-1, gon-14, gon-4, H04D03.2, H31G24.3, har-2, hcp-2, hcp-4, herd-1, heri-1, him-1, him-17, him-18,
hira-1, hop-1, hpo-40, hpr-17, hrpk-2, hsr-9, htp-3, icp-1, ima-1, ima-2, ints-2, ints-4, ints-7, inx-14, isw-1, K05C4.4, K09E3.7, K11H3.4, K12D12.5, klc-1, klp-19, lex-1, lotr-1, M116.5, mbtr-1,
meg-4, memi-1, met-2, mip-1, mip-2, mre-11, msh-2, msh-6, mut-7, nefr-1, nfx-1, nmy-2, nop-1, nos-1, npp-10, npp-14, npp-15, npp-21, npp-23, npp-6, nse-4, ntl-2.2, nxf-2, oops-1, orc-1,
orc-4, orc-5, parp-1, pash-1, pgap-1, pid-5, plk-1, pold-1, pole-1, polq-1, puf-7, puf-8, R05D3.12, R06C7.2, R07B7.2, R10H10.7, R119.1, R11D1.1, rad-50, rad-54.L, rcor-1, rev-3, rga-3, rmh-1, rod-1,
rpap-2, rrf-3, rtel-1, scc-1, sep-1, set-24, sin-3, slx-1, smc-4, smc-5, smc-6, smgl-2, snpc-4, spd-2, spd-5, srgp-1, such-1, sumv-1, T05F1.2, T07C4.3, T12C9.7, T16G12.6, T24D1.2, T26A5.2, tbc-2,
tbcd-1, tcab-1, tftc-3, tim-1, tpp-2, ubxn-6, usip-1, W05F2.6, wago-1, wee-1.3, xnd-1, xpf-1, Y110A7A.9, Y37H2A.18, Y43E12A.3, Y57A10A.4, Y57A10A.5, ythc-2, zif-1, zim-3, zipt-7.1, ZK973.1, ztf-1, ztf-8, zyg-9

Gene set: telomere maintenance (GO:0000723)
